Transcription factor: TFCP2L1 (transcription factor CP2 like 1)
Species: Homo sapiens
Database: ChEA3 tissue library, prostate
Content: genes co-expressed with the factor in samples of this tissue

Co-expressed genes (300):
NOTCH1, DAB2IP, CTD-2135J3.4, IFITM10, UGT1A6, CHADL, CORO6, SLC1A3, ATP13A5, CTB-60B18.23, FBXO2, RP11-736N17.9, KLK5, FZD10, PPP1R13L, SLC7A5, SIRPA, HEG1, HOXD11, SCNN1A, SLC9A3, TBC1D2, RPL5P19, AC003682.17, STX10,
RP11-295K3.1, DLL1, CDKN2B, SCPEP1, IER2, FAT2, SORCS2, MRC2, C1QTNF5, ARL4D, COL5A1, MMP14, PLK2, NFIX, GPR68, NTN4, SLX1A, FOXC2, ANXA8L1, B4GALT1, INAFM1, NTF4, FXYD2, ALDH3A1, LMO1,
ERF, HOXD10, DDR1, ITGB6, MTSS2, FRMD7, LAMA5, LPAR5, ATP6V1C2, CGB7, U82695.9, CTD-2105E13.6, RAI14, ZFP36L1, TRIM29, IGSF3, AC018641.7, CELSR2, S1PR5, NACC1, VAV2, COL7A1, RAP2CP1, LTBP2, CYBA,
CYP1A1, HOXD9, PPL, ESPN, ZSWIM4, SLC4A11, LIPI, AC114812.5, TRMT1, CYB561A3, OR1R1, CTSD, TNFAIP2, SERPINB13, TRAV30, EYA2, FOLR1, PNLDC1, UGT1A4, CTB-60B18.22, ADGRG1, INPP1, NGFR, MRTFA, TTC7A,
SC5D, DNM1, WDR91, CCNJL, BLCAP, RAB7B, ARHGAP23, CDKN2A, ZFP57, THEMIS3P, CELSR1, CNOT6LP1, PLCD3, HOXA5, CDC42EP3, AKR1B1P6, PXDC1, NGB, IRX2, SFRP1, CARD17P, ST6GALNAC2, HR, NEURL1B, SDC4,
SH3RF2, OSBP2, PKN3, CALML3, ANXA8, ANKRD9, INPP5E, ERAP2, KRT9, DNAJB3P, EHD2, KLK8, TUSC1, PLXNA1, TACSTD2, MOB3B, UGT1A2P, GAD1, EPHB2, FGFR2, RPL38P3, ZNF385A, HOMER3, RP11-478C6.5, H2AC10P,
ATP1A1, SNX33, MEX3D, CES2, MXRA5, DUOX1, RNF114, MIGA2, IGFL1P1, CAPN1, TEAD2, ZNF219, FOXQ1, ALS2CL, THBS1, AKR1C1, ARL4C, KRT15, TKT, CIC, EPS8L2, KLF13, PPP1R37, TPST2, RNF152,
RNF44, FXYD3, LHB, BAG1, ARAP3, PITX1, GLUL, NAV2, CBY2, PCDH1, RAPGEFL1, NINL, RIPK4, SFN, MCC, IRX4, CTD-2545M3.6, PLEKHH3, BUB1B-PAK6, JAG2, DHRS3, CDH3, TENM3, DYNC2I2, PCDHGC3,
GPR87, CDC42BPG, KMT5C, EGFR, AKR1B10, DMPK, TAPBPL, PCSK9, DLX4, ARHGEF4, TP63, CD82, OR3A1, CYP4F3, PITPNM3, AKR1C2, SH3PXD2B, ACTN4, RP11-460E7.9, SLC3A2, PML, IER5, MAPKBP1, PIM1, SAA1,
SLC12A4, LRRC8A, SYK, ZNF579, RP1-85D24.3, SIX5, CTD-2116N17.1, STOM, UNC5B, PGAP4, PYCARD, AJUBA, MARCKS, CARD10, HS6ST1, NTN1, SPHK1, CASKIN2, ARHGEF40, AHDC1, EPB41L1, NECTIN1, SLC2A4RG, ITGB4, LIMK2,
RP11-347C12.3, GABRE, CTC-518B2.8, DMWD, SULF2, P4HA2, OR3A2, SLX1B, CDC42EP4, PTK7, PEDS1-UBE2V1, DKK3, TENT5B, FXYD7, FBXL14, PLEKHF1, SQSTM1, DND1P1, MVP, CASP1, TRAV39, SOX7, RCCD1, UBALD2, SPTLC1,
RAPGEF1, OSBPL3, OSER1, RP11-57B24.2, DSP, POU2AF3, OGFR, GSN, GRAMD2A, MED25, SRC, MINK1, THSD1, PRRG4, ANAPC2, CDH24, CEBPB, UBE2CP2, TIMP3, TRAF3IP2, NDST1, TRAV33, PTPRK, FOXC1, TPBG
